Organism: Homo sapiens
Source: miEAA, NPInter mature

microRNAs (3):
- hsa-miR-106a-3p
- hsa-miR-3184-3p
- hsa-miR-423-5p

microRNA set: AC093673.5
